Organism: Homo sapiens
Source: Harmonizome dataset Sanger Dependency Map Cancer Cell Line Proteomics
Set type: cell line
Association: gene-cell line associations by differential expression of genes across cell lines
Measurement: protein expression by mass spectrometry

Higher abundance (98):
SMARCE1, PHOX2B, HSPH1, HMG20A, SAFB, PRRC2A, MAD2L2, UBXN7, ZMYND8, MED30, LRRC40, EXOSC8, ARID3B, MED25, GFRA2, MIX23, PHF6, PPP1CC, DDX51, NUDT9, ZNF800, NUP214, RAD54L2, RFC4, DTD1,
RRP1B, SUPT4H1, PDRG1, PNISR, YWHAQ, RFC3, XRCC4, DLGAP4, NUMBL, RCN2, RFC1, EIF2B3, HTRA2, DFFA, EHMT1, PFAS, ACP1, SMARCD1, TLE3, DIABLO, NCBP2, STRAP, SMARCB1, RBM8A, MBTD1,
OXLD1, C1D, GTF2E1, ABI2, BDH2, GTF3C3, TBC1D9B, PUS7, NUP62, LAMC2, TBCB, IGF2BP1, NOL4L, PPHLN1, SMARCA5, TFCP2, SMARCC1, CHAMP1, DNM1L, CBX1, CTNNBL1, RNF2, PFDN5, GPKOW, YWHAE,
XPO5, GPATCH1, TARDBP, AP3M1, NOL7, FXR2, STIM1, HSPG2, PDCL, NTMT1, CELF3, CSNK1E, WIZ, PRPF4, RIF1, RNF5, SUPT5H, RFC2, MED29, WDR18, DPY30, PTBP2, NAA20

Lower abundance (99):
AAR2, AASTH16, ABHD14B, AHCYL2, AK3, ANAPC10, ANXA11, AP1G1, AP2S1, AP3B1, AQP5, ASB7, ASL, ATPAF1, BARD1, BROX, C15orf62, CACNA1F, CASZ1, CCDC47, CD59, CES1, CGREF1, CLIC1, COX20,
CUL5, DCXR, DEF6, EHD4, EHHADH, ESRRB, FARS2, FREM2, GHDC, GSTK1, GUK1, HACL2, HM13, HNRNPF, IDE, IGSF8, INTS3, ISCA2, ISG20L2, ITGAL, KANK1, KLHL40, L1RE1, LIG4, LINC00919,
LOC105376559, LYPLAL1, MANBAL, MBOAT7, MCU, METTL9, MPDZ, MRPL1, MRPL22, MRPL57, MRPS5, MSRA, MVB12A, NCALD, NDUFB9, NQO1, PCBD2, PITRM1, PKP4, PRDX5, PRKAR2A, PRMT7, QRICH1, RAB1B, RBM5,
RNF31, RPL36AL, SARDH, SCAMP4, SDF2, SEC11A, SIPA1L3, SLC25A3, SLC39A14, SLK, SP3, SPAST, SPINT1, STAT2, STT3A, SUMF2, TACC1, TAGLN2, TBCEL, THEM6, TRIM25, WDR11, ZC3HAV1, ZNF830

Set: NB13
Link: https://cellmodelpassports.sanger.ac.uk/passports/SIDM00257
